Set: PMC8573883-12864 2021 8123 MOESM4 ESM.xlsx-hyper Down liver-Gene Name
Species: Homo sapiens
Database: Enrichr library Rummagene signatures
Study: PMC8573883
Set type: gene sets mined from supplementary tables of open-access papers
Resource: https://rummagene.com/

Labelled down (1003):
AARD, ABCB5, ABCB9, ABCC9, ABCD2, ABI3BP, ACE, ACER1, ACER2, ACER3, ACVR1C, ADAD2, ADAM12, ADAM19, ADAM2, ADAM22, ADAMTS12, ADAMTS17, ADAMTS18, ADAMTS19, ADAMTS2, ADAMTS20, ADAMTS5, ADAMTS9, ADAMTSL3,
ADCY1, ADCY2, ADCYAP1R1, ADD3, ADGRA2, ADGRB2, ADGRB3, ADGRD1, ADGRF4, ADGRF5, ADGRG1, ADGRL3, ADGRL4, ADORA1, ADRA1D, ADRB1, AHCYL2, AJAP1, AK5, AKAP12, ALDH1L2, ALDH3B2, ALOX15B, ALOX5, AMOTL1,
AMPH, ANKEF1, ANKRD33B, ANKS6, ANO3, ANO4, ANO6, ANTXR1, ANXA1, ANXA5, AP1AR, APOD, APOLD1, APP, AQP4, ARHGAP18, ARHGAP20, ARHGAP22, ARHGAP23, ARHGAP31, ARHGEF4, ARMH4, ARNT2, ARPP21, ASB5,
ASPH, ASTN1, ATP1A2, ATP2B4, ATP6V0A4, ATP8B2, ATP9A, AVPR1A, AXDND1, AZIN2, B3GALNT1, B3GNT6, B4GALT4, BDKRB2, BEND4, BEND6, BEST1, BICD1, BMAL2, BMP5, BMPER, BNC2, BOC, BPI, BRINP2,
BTNL2, BTNL9, C1QL3, C1QTNF2, C1QTNF6, C1QTNF7, CA3, CACHD1, CACNA2D3, CACNG7, CADM3, CALCRL, CALHM1, CAP2, CAPS2, CAPZA2, CATSPERD, CAV1, CAV2, CAVIN1, CAVIN2, CCDC112, CCDC146, CCDC3, CCDC62,
CCDC68, CCDC80, CCDC83, CCDC85A, CCL26, CCR8, CCSER1, CD109, CD209, CD34, CD36, CDH11, CDH13, CDH17, CDH18, CDH19, CDH5, CDH8, CDHR1, CDHR3, CDX1, CEACAM16, CEACAM20, CENPP, CEP126,
CEP85L, CFAP126, CFAP161, CFAP210, CFAP46, CHD5, CHGA, CHL1, CHODL, CHRNA1, CHST10, CHST12, CHST2, CHSY3, CIART, CILP, CLCA1, CLCA2, CLDN11, CLEC14A, CLEC3B, CLIC5, CLMP, CLSTN2, CLSTN3,
CLXN, CMTM5, CNR1, CNTN1, CNTN3, COL11A1, COL11A2, COL12A1, COL14A1, COL15A1, COL16A1, COL1A1, COL1A2, COL25A1, COL26A1, COL28A1, COL3A1, COL4A2, COL5A1, COL5A2, COL5A3, COL6A3, COL6A6, COL8A1, COL9A1,
COLEC12, COLGALT2, CORO2B, CPE, CPEB1, CPNE5, CPXM1, CPZ, CRB1, CREB5, CRIM1, CRISPLD1, CRMP1, CRTAC1, CRTAP, CRYBG3, CTBS, CTHRC1, CUBN, CXCL14, CYBRD1, CYP19A1, CYP26B1, CYP2S1, CYP46A1,
CYRIA, CYSLTR2, CYTH3, CYYR1, DACH1, DACT1, DACT2, DCC, DCHS1, DCHS2, DCLK1, DCLK3, DCN, DDR2, DEPDC1B, DGAT2, DGKB, DHRS7, DISC1, DKK2, DLC1, DLX2, DLX3, DMRT2, DNAAF9,
DNAI2, DNAJA4, DNER, DOCK9, DOK5, DPEP2, DPP6, DPT, DPYSL2, DPYSL3, DRAM1, DRD1, DRD2, DRD3, DTNA, DUSP4, DYNLT5, DZIP1L, EBF1, EBF2, EBF3, ECRG4, EDIL3, EFEMP1, EFHD1,
EFNA5, EFNB2, EGFLAM, EGR3, ELAPOR2, ELMOD3, ELN, ELOVL4, ELOVL6, EMCN, EML1, EML6, EMP1, EMX2, ENOX1, ENPEP, ENTREP2, EPB41L3, EPDR1, EPHA10, EPHA3, EPHA4, EPHB1, EPHB2, EPS8,
EPYC, ERBB4, ERC2, ERG, ERMN, ESRRB, ESRRG, ESYT3, EVA1C, EVC, EVC2, EYA1, EYA2, EYA4, FABP4, FABP5, FABP5P3, FABP9, FAM110B, FAM111A, FAM124B, FAM131B, FAM13C, FAM162B, FAM216B,
FAM78B, FAP, FAR1, FAR2, FAT1, FAT2, FBLIM1, FBLN2, FBLN7, FBN1, FBN2, FBP2, FBXL7, FERMT1, FGD5, FGF10, FGF12, FGF2, FGFR1, FHL5, FHOD3, FILIP1, FLT1, FMN1, FMNL2,
FMO2, FOS, FOSB, FOXC1, FRMD6, FRY, FSTL1, FSTL5, GABRG1, GABRR2, GALNT12, GALNT13, GALNT15, GALNT16, GALNT17, GALNT18, GALNTL5, GARIN1A, GARIN1B, GAS6, GAS7, GASK1B, GCG, GCNT3, GDAP1,
GDF10, GDF11, GDNF, GEM, GFPT2, GFRA2, GFRAL, GIPR, GJA1, GJC1, GK5, GLB1, GLDN, GLI3, GLIPR2, GLRB, GLS, GLT8D2, GNAI1, GNB4, GPC6, GPR158, GPR161, GPR176, GPR180,
GPR45, GPR63, GPR85, GPRC5B, GREB1, GREM1, GRHL1, GRIA2, GRIA4, GRID1, GRIK2, GRIK3, GRIN3A, GSC, GUCA1B, GUCY1B1, GULP1, GXYLT2, GYPC, HACD1, HAP1, HAPLN1, HAS1, HDAC9, HDGFL3,
HECW1, HEPACAM, HES2, HIF3A, HIP1, HK2, HMGCLL1, HOOK2, HOXA3, HOXA5, HOXB7, HOXB8, HOXC4, HOXC6, HOXC8, HOXC9, HOXD1, HOXD10, HOXD3, HPGDS, HPSE2, HRH1, HS3ST5, HSD17B12, HSPA12A,
HSPA12B, HTR3A, HTRA1, HTRA3, IGDCC4, IGF1, IGFBP7, IL17D, IL17RD, IL22RA2, IL2RA, IL34, IL36R, INPP5F, INSC, INSL3, INSYN1, IRAK1BP1, IRX3, IRX5, IRX6, ITGBL1, ITIH5, ITPR2, JAM2,
JAZF1, JCAD, JDP2, KAZALD1, KCNB1, KCND3, KCNE4, KCNF1, KCNH3, KCNJ3, KCNK12, KCNK13, KCNK2, KCNMB4, KCNS2, KCP, KCTD12, KCTD16, KCTD19, KCTD9, KDR, KERA, KIAA1328, KIAA1549, KIAA1614,
KIRREL1, KITLG, KLF14, KLF4, KLHL1, KLHL14, KLHL29, KLHL33, KLK6, KRT28, KY, LAMA4, LAMB1, LAMC1, LAMC2, LAMC3, LCA5, LEP, LHFPL2, LHFPL3, LHX8, LINGO1, LIPI, LMCD1, LMNTD1,
LMX1A, LMX1B, LNPEP, LNX1, LONRF2, LOX, LOXL2, LPAR1, LPIN1, LPL, LRFN2, LRFN5, LRP1B, LRRC10B, LRRC15, LRRC36, LRRC38, LRRC49, LRRC4B, LRRC66, LRRC7, LRRK2, LRRN1, LSAMP, LTBP4,
LUM, LURAP1, LVRN, LZTS1, MAFF, MAP1B, MAP2, MAP3K5, MAP6, MAP9, MAPK10, MARCHF10, MARK1, MATN2, MATN4, MCC, MCTP1, MCTP2, MDFI, MDH1, ME1, MEDAG, MEF2C, MEIOB, MEOX1,
MEOX2, MEX3B, MFAP5, MFNG, MGAT3, MGAT4C, MINAR2, MKX, MLLT3, MME, MMP27, MMP28, MNDA, MOGAT2, MPPED1, MRAS, MRC2, MREG, MS4A15, MSRB3, MSX2, MTHFD2, MYBPH, MYCT1, MYLIP,
MYO1H, MYO7B, MYOF, MYRFL, N4BP3, NAALAD2, NALCN, NAV1, NCAM1, NCAM2, NCS1, NDNF, NDST4, NECAB1, NEFL, NEGR1, NEK10, NES, NEURL1, NEXN, NFATC2, NFATC4, NIBAN1, NIBAN2, NID2,
NKAIN2, NKX3-2, NLGN1, NLRP12, NMRK2, NOS3, NOTCH3, NOVA2, NOX4, NPAS3, NPHP1, NPR1, NR4A3, NRP1, NRSN1, NTM, NTMT2, NTN4, NTNG2, NTRK2, NTRK3, NTSR1, NWD1, NXPH2, OLFM3,
OLFM4, OLFML2A, OLFML2B, OPCML, OPRL1, OR6K3, OR6N2, OSR1, OSR2, OTUD7A, OXCT1, P2RX2, P4HA3, PACC1, PALD1, PAM, PAPPA, PARD6G, PAX1, PC, PCDH17, PCDH7, PCDH9, PCDHGA4, PDE1A,
PDE6A, PDGFD, PDGFRA, PDZRN3, PEAK1, PEBP4, PECAM1, PENK, PEX5L, PFKFB3, PFKP, PFN2, PGBD5, PGM5, PHACTR3, PI15, PIEZO2, PIP4P2, PIWIL4, PKD2L1, PKIB, PLA2G4E, PLAGL1, PLAT, PLCB4,
PLCL1, PLD5, PLEKHG5, PLEKHH2, PLLP, PLPPR4, PLXDC2, PMP2, PMP22, POPDC3, POU2AF2, PPARG, PPP1R16B, PPP1R36, PPP1R42, PRDM5, PREX2, PRICKLE2, PRKAR2B, PRKD1, PRMT8, PRND, PRR5L, PRRX2, PRSS12,
PSPH, PTGER3, PTGER4, PTGFR, PTGIS, PTHLH, PTPN13, PTPN4, PTPRS, PYHIN1, QPCT, QRFPR, RAB38, RAB6B, RADIL, RALGAPA1, RASGEF1C, RASGRF2, RBMS3, RBP7, RCAN1, RCAN2, RERGL, RFTN2, RFX2,
RGMA, RGMB, RGS20, RGS22, RGS3, RGS5, RGS6, RHCG, RHOJ, RILPL2, RIMKLB, RNASE10, RNF150, RNF180, ROPN1L, ROR2, RORB, RSPO3, RUNDC3B, RXFP2, RXRG, RYR2, S1PR2, SAMD14, SCARA3,
SCG3, SCGB3A2, SCN4A, SCN7A, SCUBE1, SDCCAG8, SDK1, SDR16C5, SEL1L3, SELP, SEMA3A, SEMA3C, SEMA3E, SEMA4F, SEMA5A, SEPTIN14, SERPINB11, SERPINB8, SERTAD4, SERTM1, SESN1, SFRP1, SFRP2, SFRP4, SGCA,
SGCD, SGCE, SGK2, SH3BP5, SH3GL2, SH3GL3, SH3PXD2A, SH3RF2, SH3RF3, SHCBP1L, SHISA2, SHISA3, SHOX2, SI, SIK2, SIM1, SIX2, SIX6, SLC12A2, SLC16A10, SLC16A14, SLC16A7, SLC18A2, SLC1A3, SLC1A5,
SLC22A15, SLC22A16, SLC22A3, SLC25A24, SLC25A36, SLC26A7, SLC27A6, SLC29A2, SLC2A12, SLC2A5, SLC35F1, SLC35F2, SLC36A2, SLC36A3, SLC5A12, SLC60A1, SLC6A1, SLC6A15, SLC6A17, SLC6A4, SLC9A5, SLCO4C1, SLCO6A1, SLIT3, SLITRK6,
SLPI, SMAD9, SMARCD3, SMPDL3A, SNAI2, SNCA, SNCAIP, SNPH, SNRK, SOBP, SORL1, SOX11, SOX8, SPAG11A, SPAG11B, SPATA18, SPATA6, SPESP1, SPOCK1, SPON1, SPRY1, SPRY2, SPSB1, SPSB4, SRD5A2,
SSPN, ST6GALNAC3, ST8SIA4, STARD6, STEAP1, STEAP1B, STK32A, STK33, STK39, STMN2, STMN4, STUM, SULT1B1, SULT2B1, SVEP1, SVOPL, SWAP70, SYN2, SYNPO2, SYNPR, TAC1, TACC2, TACR1, TAFA4, TANC2,
TBC1D19, TBC1D9, TBX18, TBX5, TCF23, TCF4, TESMIN, TEX26, TFCP2L1, TFPI, TGFB2, TGFBR1, TGFBR3, THBS2, THBS4, THSD1, THSD7B, TIAM2, TINAGL1, TLCD3A, TLL1, TLN2, TMEM117, TMEM150C, TMEM182,
TMEM200C, TMEM215, TMEM232, TMEM236, TMEM237, TMEM247, TMEM266, TMEM45A, TMEM65, TMEM92, TMOD2, TMPRSS15, TNC, TNFAIP6, TNFRSF11A, TNFSF15, TNFSF9, TNN, TNR, TNS1, TNS4, TPBG, TPH2, TPRG1, TRABD2B,
TRHR, TRIM72, TRPC3, TRPC6, TSHR, TSPAN12, TSPAN18, TTC29, TTLL7, TUSC3, TXLNB, TYR, UGGT2, UNC79, USP43, USP53, UTRN, VANGL2, VAT1L, VAX2, VCAN, VGLL2, VIM, VIPR2, VIT,
VLDLR, VSTM4, VWA5A, VWF, WDR93, WHRN, WNT3, WNT5B, WNT8B, WTIP, XKR4, XYLT1, ZC2HC1B, ZDBF2, ZEB1, ZFP82, ZFTA, ZIC1, ZIC4, ZNF287, ZNF366, ZNF423, ZNF436, ZNF462, ZNF521,
ZNF536, ZPBP, ZSWIM2
